Organism: Homo sapiens
Source: Human Phenotype Ontology gene annotations

Genes with this phenotype in their diseases (3):
- FGF3 (fibroblast growth factor 3): Otodental syndrome (ORPHA:2791, occasional)
- FEM1B (fem-1 homolog B): neurodevelopmental disorder with behavioral, ear, and skeletal abnormalities (OMIM:621263, 1/1)
- NHEJ1 (non-homologous end joining factor 1): Cernunnos-XLF deficiency (OMIM:611291, 2/2)

Phenotype: Otitis media with effusion
Otitis media characterized by thick or sticky fluid behind the tympanic membrane.
Identifier: HP:0031353
Synonyms: Fluid behind eardrum; Middle ear effusions; OME
Parent terms: is a Otitis media
